GO term: tRNA uridine(34) acetyltransferase activity
Species: Rattus norvegicus
Database: Gene Ontology annotations
Description: Catalysis of the reaction: acetyl-CoA + H2O + S-adenosyl-L-methionine + uridine(34) in tRNA = 5'-deoxyadenosine + carboxymethyluridine(34) in tRNA + CoA + 2 H+ + L-methionine.
Identifier: GO:0106261
Parent terms: is a acetyltransferase activity; is a catalytic activity, acting on a tRNA
Aspect: molecular function
Evidence codes: IEA electronic annotation

Genes annotated directly (1):
- Elp3 (elongator acetyltransferase complex subunit 3): enables, IEA
